Organism: Schizosaccharomyces pombe
Source: PomBase single-locus phenotype annotations

Genes whose perturbation gives this phenotype (2):
- pca1 (metacaspase Pca1): pca1delta (deletion, Enzyme assay data) PMID:19606215
- ire1 (serine/threonine protein kinase Ppk4): ire1delta (deletion, Enzyme assay data) PMID:19606215

Phenotype: decreased cysteine-type endopeptidase activity
A molecular function phenotype in which the observed rate of a cysteine-type endopeptidase activity is decreased.
Identifier: FYPO:0005285
Synonyms: reduced cysteine-type endopeptidase activity
Parent terms: is a decreased catalytic activity; is a abnormal cysteine-type peptidase activity
